# ZNF142 (zinc finger protein 142)

Organism: Homo sapiens
Source: ChEA3 tissue library, urinary
Content: genes co-expressed with the factor in samples of this tissue

Co-expressed genes (300):
PRRC2A, HCFC1, ZNF646, ZC3H4, URB2, SPEN, HASPIN, PRPF8, RP11-424C20.2, PPRC1, BCORL1, ZNF687, ISL2, TMEM201, FOXO3B, SETD1A, ZNF282, FOXB1, ZNF703, SETD1B, CHERP, LRFN1, BCOR, SCAF1, RAVER1,
MNX1, ZNF574, KMT2B, DHX37, BSN, DHX34, INCENP, ESPL1, GBX2, MYBBP1A, ZNF318, MAPK8IP2, SP9, SBF1, INSM1, MED26, GNG13, RPL4P5, NPTX1, SMIM45, TAF5L, JPH1, DENND4B, PRR12, RAB39A,
ARHGDIA, TUBBP1, AC003006.7, ZBED4, ZNF598, CAD, SRGAP2D, XRCC3, AJM1, TCAF1P1, RP11-528A10.1, BRPF1, MKI67, TICRR, GATAD2A, SEC16A, GCN1, LMTK2, SKI, ADNP2, NKX2-4, PKD1P6, TRRAP, EEF1A1P8, GTF3C4,
HSPA8P8, ZXDA, KMT2D, RP11-438J1.1, FBXL14, SLC7A1, DHX30, FOXG1, KLHL11, TWNK, DNAAF5, HMGB2P1, AC002069.5, DIDO1, PARP1P1, FSCN1P1, PLK1, NBPF17P, E2F1, EIF4G1, DPF1, TRAF3, AC093698.1, MBD3, EIF4A1P7,
YY1, NUP188, TLX3, FKBP4P6, PLAGL2, RP11-125H8.1, RP11-578F21.10, ATP1A3, NPM1P14, GEMIN4, SRCAP, RP11-261C10.7, SOCS7, ANKRD52, HMX1, GAPDHP2, KDM5C, FEM1AP2, HRK, PHB1P11, EEF1A1P2, EN2, POLD1, PBX2P1, TENT4A,
SNX18P7, NOC2L, SLC25A1P3, KIF26A, GTSE1, PKNOX2, CAPN15, RBM20, NUP153, IGF2BP1, PRR7, RNPS1P1, RP3-337H4.6, AARS2, MDC1, RPS2P6, ZNF536, ZIC2, FOXK1, MIEF1, AC009299.5, LINC02693, RP11-227D13.2, CTD-2571E19.3, ACTBP8,
RP11-90H3.1, CTB-33G10.1, NXT1P1, FMN2, CTD-2375G15.1, RP5-1107A17.2, MAP1S, GGN, FASN, NTN3, METTL8P1, FOXD1, HUWE1, LMNB2, NACC1, ZC3H11B, CASKIN1, ADIPOR1P2, RP11-395C17.1, DUS3L, POLR2A, PROB1, SUV39H1, MAP3K10, CHD8,
ZNF526, LARP1, TBPL2, ATF4P4, HSP90AA2P, TBL3, ESRRAP1, CNNM1, RP11-627K11.1, TLE3, VARS1, TUBB8P4, RPS26P28, KHSRP, KCNG3, DCLRE1B, GBP1P1, CDT1, UBE2O, TCOF1, PRDM13, EEF1A1P9, GTPBP3, RP3-469D22.1, EEF1GP5,
HERC2P10, SETP14, FCGR2A, SUPT6H, PRELID3BP6, RP11-278L15.6, RPL9P18, DOT1L, ZNF473, FBRS, ENTREP3, NDOR1, PRRC2B, SLC35F1, FZD9, CELSR3, POLG, RPSAP46, FBXL19, RPL27AP5, AC006538.4, RP11-710M11.1, GJD2, WIZ, TUBBP10,
P2RY11, KIF24, CBX6, KIF4B, BICC1, NF1P5, AC037459.4, TNRC18P3, FHP1, FAM90A14, IRAK1, PFAS, AMH, POLRMTP1, RP3-347M6.2, BAZ2A, FOXE3, HNRNPUL1, DNMT1, PPP1R26P1, SLC2A3P1, CHCHD2P6, CDKN2A, H2AC3P, ETF1P1,
LRP3, SENP3-EIF4A1, RP11-2C24.5, POM121, UBAP2L, RP11-1378G18.1, EPHA8, SIMC1, NLE1, GBF1, MTOR, NTF6A, TTLL4, RBM15, ZNF324, SAP130, CDC42SE1, RPL7P54, UHRF1, EDC4, AC129492.1, CSK, NSD1, PHB1P3, PIP5K1A,
POLR1A, ACTMAP, RPL7AP73, RPSAP2, ZZZ3, EDC3, PELP1, KRT18P17, E2F2, CCNF, TASOR2, CERS1, RPSAP4, DNAJB5P1, AC003002.4, CEP57L1P1, RPTOR, RP11-439L8.2, DLX2, SMPD4, NOXO1, ADAM11, EXOC8, IPO4, RP11-12D5.5
